microRNA set: calcium ion export (GO:1901660)
Species: Rattus norvegicus
Database: miEAA, GO Annotations indirect mature

microRNAs (1):
rno-miR-1-3p
